Organism: Homo sapiens
Source: DISEASES (Jensen lab), knowledge channel; confidence from 1 to 5

Genes annotated directly (3):
- ALX4 (ALX homeobox 4): confidence 5, MedlinePlus
- MSX2 (msh homeobox 2): confidence 5, MedlinePlus
- MTHFR (methylenetetrahydrofolate reductase): confidence 5, MedlinePlus

Further genes annotated to more specific terms (1):
NOTCH3

Term: neural tube defect
A physical disorder characterized by incomplete closure of the neural tube.
Identifier: DOID:0080074
Synonyms: Acrania; acranias; craniorachischises; Craniorachischisis; developmental neural tube defects; Diastematomyelia
Parent terms: is a physical disorder; is a Nervous System Malformations
Child terms with annotated genes: parietal foramina (2); anencephaly (1); spina bifida (2); Encephalocele (2)
